Bipolaris oryzae: curated Gene Ontology annotations
Source: UniProt-GOA
Evidence codes: ISS sequence or structural similarity

protein serine kinase activity (molecular function, GO:0106310)
- HOG1 (Mitogen-activated protein kinase HOG1): enables, ISS
